CH25H (Homo sapiens): relations recorded in MSigDB transcription factor motif sets

CH25H has its expression controlled by ATF3; FOXJ2; FOXL1.